Disease: Truncal obesity
Species: Homo sapiens
Database: DisGeNET, all sources
UMLS: C4551560
Class: Finding

Score 0.1 to 0.3 (38):
AKT2, CREBBP, EP300, BPTF, FMR1, GHR, GNAS, IGF1, IGF1R, IGFALS, KMT2A, PCNT, PRKAR1A, PSMD12, RAD21, ALMS1, SMC1A, SLC7A7, USP8, SMC3, DYRK1B, MAN1B1, POGZ, ADNP, NIPBL,
ZBTB20, PDE11A, SETD5, RNPC3, HDAC8, INPP5E, CDH23, XYLT1, ARMC5, LAS1L, PHF6, ARL14EP, TTC8
